# Abnormally large globe

Organism: Homo sapiens
Source: DisGeNET, all sources
Class: Finding

Score 0.1 to 0.3 (16):
- ATR (ATR checkpoint kinase)
- FGFR2 (fibroblast growth factor receptor 2)
- KCNJ1 (potassium inwardly rectifying channel subfamily J member 1)
- KCNJ6 (potassium inwardly rectifying channel subfamily J member 6)
- PIK3R2 (phosphoinositide-3-kinase regulatory subunit 2)
- PSMB8 (proteasome 20S subunit beta 8)
- CASK (calcium/calmodulin dependent serine protein kinase)
- BRSK2 (BR serine/threonine kinase 2)
- CHST3 (carbohydrate sulfotransferase 3)
- CHSY1 (chondroitin sulfate synthase 1)
- B3GAT3 (beta-1,3-glucuronyltransferase 3)
- PIGV (phosphatidylinositol glycan anchor biosynthesis class V)
- POMK (protein O-mannose kinase)
- ALKBH8 (alkB homolog 8, tRNA methyltransferase)
- ARX (aristaless related homeobox)
- SH3PXD2B (SH3 and PX domains 2B)

UMLS: C1855852
